# LACC1

Organism: Homo sapiens
Source: miEAA, miRTarBase mature

microRNAs (7):
- hsa-miR-3148
- hsa-miR-3153
- hsa-miR-324-5p
- hsa-miR-4668-5p
- hsa-miR-5003-3p
- hsa-miR-6733-5p
- hsa-miR-6739-5p
